InterPro Predicted Protein Domain Annotations
Organism: Homo sapiens
Source: Harmonizome
Protein domains predicted for gene products based on sequence similarity to known domain signatures

## Fumarate lyase, conserved site
Genes: ADSL, ASL, FH

## FAM26 family
Genes: CALHM1, CALHM2, CALHM3, CALHM4, CALHM5, CALHM6

## Transmembrane protein 154
Genes: TMEM154

## Translation machinery-associated protein 16
Genes: TMA16

## Kinetochore-associated protein Dsn1/Mis13
Genes: DSN1

## Electron transfer flavoprotein-ubiquinone oxidoreductase
Genes: ETFDH

## Cancer-associated antigen RCAS1
Genes: EBAG9

## Structural maintenance of chromosomes protein 6
Genes: SMC6

## Glycine cleavage system H-protein
Genes: ABITRAM, GCSH

## Bcl2-/adenovirus E1B 19kDa-interacting protein 2
Genes: ATCAY, BNIP2, BNIPL, PRUNE2

## Acylneuraminate cytidylyltransferase
Genes: CMAS

## Nucleolar complex-associated
Genes: NOC3L

## Flavin monooxygenase (FMO) 1
Genes: FMO1

## Tetratricopeptide repeat protein 24
Genes: TTC24

## Phosphoglycolate phosphatase, domain 2
Genes: ACAD10, EPHX2

## CARP motif
Genes: CAP1, CAP2, RP2, TBCC, TBCCD1

## Phosphoribulokinase/uridine kinase
Genes: UCK1, UCK2, UCKL1

## Kinesin-associated protein 3
Genes: KIFAP3

## Glycerol kinase
Genes: GK, GK2

## Translation elongation factor EFG/EF2
Genes: GFM1

## 17beta-dehydrogenase
Genes: HSD17B1, RDH8

## SPHK1-interactor/A-kinase anchor 110kDa
Genes: AKAP11, AKAP3, AKAP4, SPHKAP

## HAD-superfamily hydrolase, subfamily IA, CTE7
Genes: NANP

## Matrilin, coiled-coil trimerisation domain
Genes: MATN1, MATN2, MATN3, MATN4

## Histidine ammonia-lyase
Genes: HAL

## Glycosylphosphatidylinositol-mannosyltransferase I, PIG-X/PBN1
Genes: PIGX

## Ribonuclease kappa
Genes: RNASEK

## Transthyretin/hydroxyisourate hydrolase, superfamily
Genes: TTR

## Spindlin/spermiogenesis-specific protein
Genes: SPIN1, SPIN2A, SPIN2B, SPIN3, SPIN4

## ALK tyrosine kinase receptor
Genes: ALK

